# embryonic heart tube formation

Organism: Mus musculus
Source: Gene Ontology annotations
Aspect: biological process
Evidence codes: IMP mutant phenotype

The process that gives rise to the embryonic heart tube. This process pertains to the initial formation of a structure from unspecified parts. The embryonic heart tube is an epithelial tube that will give rise to the mature heart.

Genes annotated directly (1):
- Hand1 (heart and neural crest derivatives expressed 1): acts upstream of or within, IMP (results in formation of heart) PMID:11076684

Identifier: GO:0003144
Parent terms: is a embryonic epithelial tube formation; part of embryonic heart tube morphogenesis
